Phenotype: abnormal hyoid bone morphology
Species: Mus musculus
Database: Mouse Genome Informatics, Mammalian Phenotype annotations of single-gene genotypes
Description: any structural anomaly of the U-shaped bone lying between the mandible and the larynx that supports the tongue muscles
Identifier: MP:0003056
Synonyms: abnormal lingual bone; abnormal tongue bone morphology
Parent terms: is a abnormal viscerocranium morphology
Child terms with annotated genes: absent hyoid bone (2); increased hyoid bone size (2); decreased hyoid bone size (4); abnormal hyoid bone greater horn morphology (7); abnormal hyoid bone lesser horn morphology (9); abnormal hyoid bone body morphology (6)

Genes whose perturbation gives this phenotype (21):
- Asxl1 (ASXL transcriptional regulator 1): Asxl1<tm1.2Iaai>/Asxl1<tm1.2Iaai> PMID:24218140
- Bmp7 (bone morphogenetic protein 7): Bmp7<tm1.2Dgra>/Bmp7<tm1.2Dgra> PMID:19127565
- Col2a1 (collagen, type II, alpha 1): Col2a1<tm1(SOX9)Crm>/Col2a1<+> PMID:15132997
- Dlx5 (distal-less homeobox 5): Dlx5/Dlx6<tm1Levi>/Dlx5/Dlx6<tm1Levi> PMID:12434331; Dlx5<tm1Levi>/Dlx5<tm1Levi> PMID:10433909
- Dlx6 (distal-less homeobox 6): Dlx5/Dlx6<tm1Levi>/Dlx5/Dlx6<tm1Levi> PMID:12434331
- Edn1 (endothelin 1): Edn1<tm1Utj>/Edn1<tm1Utj> PMID:8152482
- Ednra (endothelin receptor type A): Ednra<tm1Hku>/Ednra<tm1Hku> PMID:18199583; Ednra<tm2.1Hku>/Ednra<tm3(Ednrb)Hku> PMID:18199583; Ednra<tm3(Ednrb)Hku>/Ednra<tm3(Ednrb)Hku> PMID:18199583; 1 more
- Eya1 (EYA transcriptional coactivator and phosphatase 1): Eya1<tm1Rilm>/Eya1<tm1Rilm> PMID:10471511
- Fgfrl1 (fibroblast growth factor receptor-like 1): Fgfrl1<tm1.1Ptew>/Fgfrl1<tm1.1Ptew> PMID:19383940
- Foxc1 (forkhead box C1): Foxc1<ch>/Foxc1<ch>
- Hoxa2 (homeobox A2): Hoxa2<tm1Grid>/Hoxa2<tm1Grid> PMID:7903600
- Hoxa3 (homeobox A3): Hoxa3<tm1Kth>/Hoxa3<tm1Kth> PMID:10688203
- Pax9 (paired box 9): Pax9<tm1Rbal>/Pax9<tm1Rbal> PMID:34615475
- Pds5b (PDS5 cohesin associated factor B): Pds5b<tm1Jmi>/Pds5b<tm1Jmi> PMID:17652350
- Rara (retinoic acid receptor, alpha): Rara<tm1Ipc>/Rara<tm1Ipc> PMID:9376317
- Rpgrip1l (Rpgrip1-like): Rpgrip1l<tm1a(EUCOMM)Wtsi>/Rpgrip1l<tm1a(EUCOMM)Wtsi>
- Runx2 (runt related transcription factor 2): Runx2<tm1Ldq>/Runx2<tm1Ldq> PMID:15007057; Runx2<tm1Mjo>/Runx2<+> PMID:21173110; Runx2<tm1Hkiy>/Runx2<tm1Hkiy> PMID:25244033
- Satb2 (special AT-rich sequence binding protein 2): Satb2<tm1(cre)Vit>/Satb2<tm1(cre)Vit> PMID:16960803; Satb2<tm1Rug>/Satb2<tm1Rug> PMID:16751105
- Sox9 (SRY (sex determining region Y)-box 9): Sox9<tm1Crm>/Sox9<+> PMID:11371614
- Tbx1 (T-box 1): Tbx1<tm1.1Dsr>/Tbx1<tm1.1Dsr> PMID:15469978; Tbx1<tm1Pa>/Tbx1<tm1Pa> PMID:15652707
- Zic3 (zinc finger protein of the cerebellum 3): Zic3<tm1Jwb>/Zic3<tm1Jwb> PMID:17127413; Zic3<tm1Jwb>/Y PMID:17127413

Further genes annotated to more specific terms (15):
- Bmp5 (bone morphogenetic protein 5)
- Chrd (chordin)
- Chtop (chromatin target of PRMT1)
- Fgfr1 (fibroblast growth factor receptor 1)
- Fgfr3 (fibroblast growth factor receptor 3)
- Mafb (MAF bZIP transcription factor B)
- Morc2a (microrchidia 2A)
- Nkx3-2 (NK3 homeobox 2)
- Pbx1 (pre B cell leukemia homeobox 1)
- Sh3pxd2a (SH3 and PX domains 2A)
- Six1 (sine oculis-related homeobox 1)
- Ssr2 (signal sequence receptor, beta)
- Tnfsf11 (tumor necrosis factor (ligand) superfamily, member 11)
- Wnt9a (WNT family member 9A)
- Zfp521 (zinc finger protein 521)
